Organism: Mus musculus
Source: CellMarker 2.0
Tissue: Skin
Condition: Melanoma

Marker genes (8):
- Lef1 (lymphoid enhancer binding factor 1): experiment (PMID 30824837)
- Pmel (premelanosome protein): experiment (PMID 30824837)
- Mc1r (melanocortin 1 receptor): experiment (PMID 30824837)
- Tyrp1 (tyrosinase-related protein 1): experiment (PMID 30824837)
- S100a1 (S100 calcium binding protein A1): experiment (PMID 30824837)
- Gpr143 (G protein-coupled receptor 143): experiment (PMID 30824837)
- Mlana (melan-A): experiment (PMID 30824837)
- Ednrb (endothelin receptor type B): experiment (PMID 30824837)

Cell type: Cancer cell, Skin, Melanoma
Cell Ontology: CL:0001064
Papers: Therapeutic resistance and susceptibility is shaped by cooperative multi-compartment tumor adaptation. Cell death and differentiation 2019 (PMID 30824837)
